PBMC-L3-gamma-delta T 4
Homo sapiens, Enrichr library Azimuth 2023

Set type: marker genes of a cell type
Resource: https://azimuth.hubmapconsortium.org/

Genes (9):
- CMC1 (C-X9-C motif containing 1)
- CST7 (cystatin F)
- FCRL6 (Fc receptor like 6)
- GCSAM (germinal center associated signaling and motility)
- IKZF2 (IKAROS family zinc finger 2)
- KLRC2 (killer cell lectin like receptor C2)
- TIGIT (T cell immunoreceptor with Ig and ITIM domains)
- TRDV1 (T cell receptor delta variable 1)
- TRGC2 (T cell receptor gamma constant 2)
